Organism: Homo sapiens
Source: Harmonizome dataset DisGeNET Gene-Disease Associations
Set type: disease
Association: gene-disease associations curated from genetic association studies
Measurement: genetic association by data aggregation from genome-wide association and other genetic association studies

Genes (22):
- FGFR3 (fibroblast growth factor receptor 3)
- SMAD3 (SMAD family member 3)
- COL9A2 (collagen type IX alpha 2 chain)
- COMT (catechol-O-methyltransferase)
- TYMS (thymidylate synthetase)
- ORC1 (origin recognition complex subunit 1)
- SLC6A4 (solute carrier family 6 member 4)
- SGCE (sarcoglycan epsilon)
- SLC1A1 (solute carrier family 1 member 1)
- PIP (prolactin induced protein)
- TNF (tumor necrosis factor)
- ACAN (aggrecan)
- DLGAP3 (DLG associated protein 3)
- BDNF (brain derived neurotrophic factor)
- CD34 (CD34 molecule)
- ARHGEF2 (Rho/Rac guanine nucleotide exchange factor 2)
- MMP13 (matrix metallopeptidase 13)
- PYCARD (PYD and CARD domain containing)
- ALCAM (activated leukocyte cell adhesion molecule)
- TPSG1 (tryptase gamma 1)
- MMP3 (matrix metallopeptidase 3)
- MCAM (melanoma cell adhesion molecule)

Set: Osteochondritis Dissecans
An ischemic bone disease that results_in necrosis located_in epiphysis. (Human Disease Ontology, DOID_84)
Link: https://www.disgenet.org/browser/0/1/0/C0029421
